# vacuole (GO:0005773)

Organism: Caenorhabditis elegans
Source: WormEnrichr library GO Cellular Component GeneRIF Predicted zscore
Set type: genes predicted for the term from their co-expression with genes already linked to it

Genes (200):
ekl-5, Y67H2A.10, vps-51, apr-1, F55A12.5, glh-2, kin-4, F19B10.5, daz-1, F31F6.2, sqv-7, mes-1, F54D5.9, clr-1, cdk-8, T11G6.5, mex-1, nhr-71, acl-4, nhr-66, T12C9.7, rme-6, cids-2, ppm-1.A, T16G12.6,
dagl-2, F02E8.4, lin-45, F25G6.9, H14A12.3, cpg-1, rml-1, crml-1, puf-3, algn-9, C50F2.2, efr-3, pis-1, B0303.4, ppk-3, clk-2, ttc-17, cdk-12, F45F2.10, aap-1, C27C12.3, K09E3.7, sumv-1, btbd-10, gldi-2,
uba-1, ztf-7, clh-5, T19B4.5, rabs-5, B0491.6, acs-4, tag-340, meg-1, nfx-1, tlk-1, R05D3.8, gid-1, C01F1.6, lip-1, ikke-1, ret-1, pqn-59, F56C9.10, Y41E3.1, zyg-11, Y57E12AL.1, rskn-1, oma-2, C14C11.2,
rsa-2, cbd-1, K04F10.3, sur-2, Y50D7A.8, dnj-5, pms-2, pcaf-1, pho-5, F10G7.9, piki-1, F53C11.5, ani-2, ima-2, cyld-1, trcs-1, cam-1, rcor-1, trcs-2, F23H11.2, D1044.6, fubl-1, pqn-65, wee-1.3, T10E9.2,
bltp-3B, tmem-131, tre-1, inx-14, spn-4, abi-1, mex-5, aph-1, gei-17, skn-1, sqv-5, puf-5, ubxn-6, mfsd-13.1, miga-1, mre-11, C50B6.3, pir-2, D2096.12, C27F2.9, hum-1, rme-4, samp-1, cpg-4, unc-40,
lat-1, fan-1, car-1, F54A3.6, C50E3.5, C47E12.2, puf-7, orc-1, puf-11, lin-36, kbrl-1, pak-2, ekl-6, F33H2.2, viln-1, ZK973.1, egg-3, glp-1, tbc-13, hrdl-1, lst-4, npp-9, melo-2, F31F6.1, szy-4,
parp-1, rev-3, Y43E12A.3, mex-6, ints-2, trpp-9, hda-6, zyg-9, patr-1, C47G2.4, F30F8.1, hmp-2, har-2, dnj-8, xrep-4, M01B12.4, rbg-3, hpo-9, sel-5, usip-1, rpap-2, gex-3, wdr-5.3, supr-1, zif-1,
gon-14, T23B12.6, C27D9.1, natc-1, vab-1, C32D5.10, ptr-2, dab-1, sec-5, lem-3, C01G8.1, pup-2, ZK688.5, bath-40, slfl-5, vacl-14, bris-1, cogc-2, gon-4, F26G1.1, C32D5.11, C17H11.2, rde-10, M04F3.5, srgp-1
